Cell type: Myofibroblast, Periodontium
Species: Homo sapiens
Database: CellMarker 2.0
Cell Ontology: CL:0000186
Papers: Single-cell RNA landscape of the osteoimmunology microenvironment in periodontitis. Theranostics 2022 (PMID 35154475)
Tissue: Periodontium
Condition: normal

Marker genes (1):
- ACTA2 (actin alpha 2, smooth muscle): experiment (PMID 35154475)
